Organism: Homo sapiens
Source: Enrichr library Orphanet Augmented 2021
Set type: genes associated with a disease
Resource: http://www.orphadata.org/

Genes (101):
DDX12P, E2F1, PCNA, FBL, MCM4, RPS2, MCM7, NUP85, UBE2T, CDT1, MRPL11, TRAIP, CDCA5, SPAG5, CDCA4, RAD51, PA2G4, KIFC1, RANBP1, PPM1G, SNRPA, PLK1, OIP5, CENPH, NCAPG2,
GINS2, MIS18A, DDX39A, CHTF18, WRAP53, KIF2C, CENPM, RFC5, TROAP, CENPO, HMGN2, MCM3, LIG1, MCM5, NCAPD2, CDC45, TIMELESS, ZWINT, PRIM1, DSN1, NUSAP1, C19orf48P, ESPL1, RECQL4, ILF2,
TONSL, AURKB, BCL2L12, CENPA, ORC1, BIRC5, FEN1, NCAPH, FANCI, POLD1, TEDC2, PKMYT1, CDCA8, FANCA, TK1, ALYREF, TMPO, PPIH, KIF22, POC1A, FANCG, HASPIN, H2AZ1, LMNB1, MYBL2,
GTF3C5, CDC20, HMGB2, RFWD3, CHAF1A, ASF1B, MCM6, PTTG1, SUV39H1, RAD54L, SNRPB, TCF19, NOP56, POLA2, TACC3, RCC1, CCNF, DDX11, NUF2, HAUS5, DTYMK, RFC4, MCM2, RNASEH2A, XRCC6,
RFC2

Set: Spondyloepimetaphyseal dysplasia with multiple dislocations ORPHA:93360
